nm23
Homo sapiens, Harmonizome dataset GeneRIF Biological Term Annotations

Set type: biological term
Association: gene-biological term associations from literature-supported statements describing functions of genes
Measurement: association by literature curation

Genes (25):
CD44, CD82, CDH1, CDKN2A, EGFR, ETS1, HPSE, HSD17B1, JUP, LGALS3, MEN1, MMP7, MUC1, NME1, NME1-NME2, NME2, PCNA, PLAT, PLAU, PRMT5, PTGS2, RGS19, TIMP1, TP53, VEGFA
